# GOBP_MITOCHONDRIAL_PROTEIN_CATABOLIC_PROCESS

Organism: Mus musculus
Source: MSigDB 2026.2.Mm, GO biological process

mitochondrial protein catabolic process

Members (8):
Bnip3, Proca1, Pisd, Afg1l, Yme1l1, Bnip3l, Spata18, Lonp1

Exact source: GO:0035694
